# SH2 domain binding

Organism: Rattus norvegicus
Source: Gene Ontology annotations
Aspect: molecular function
Evidence codes: IDA direct assay; IEA electronic annotation; IMP mutant phenotype; IPI physical interaction; ISO sequence orthology; ISS sequence or structural similarity

Binding to a SH2 domain (Src homology 2) of a protein, a protein domain of about 100 amino-acid residues and belonging to the alpha + beta domain class.

Genes annotated directly (10):
- Snap91 (synaptosome associated protein 91): enables, IPI with Plcg1 PMID:11779129
- Nup62 (nucleoporin 62): enables, ISS; ISO
- Irs1 (insulin receptor substrate 1): enables, IPI with UniProtKB:P62993 PMID:8491186
- Afap1 (actin filament associated protein 1): enables, IPI with Csk PMID:12114187
- Ms4a2 (membrane spanning 4-domains A2): enables, IDA PMID:8910399
- Rack1 (receptor for activated C kinase 1): enables, ISS; ISO
- Ghr (growth hormone receptor): enables, IMP PMID:10976913; IPI with RGD:731746 PMID:10976913; IDA PMID:12586763
- Sqstm1 (sequestosome 1): enables, ISS; IEA; ISO
- Skap1 (src kinase associated phosphoprotein 1): enables, IPI with RGD:1557394 PMID:12681493; ISO
- Fcer1g (Fc epsilon receptor Ig): enables, IDA PMID:8071371

Genes annotated directly: enables, IEA; ISO (15):
- Ctr9 (CTR9 component of Paf1/RNA polymerase II complex)
- Sh3pxd2b (SH3 and PX domains 2B)
- Afap1l2 (actin filament associated protein 1-like 2)
- Khdrbs2 (KH RNA binding domain containing, signal transduction associated 2)
- Khdrbs1 (KH RNA binding domain containing, signal transduction associated 1)
- Pag1 (phosphoprotein membrane anchor with glycosphingolipid microdomains 1)
- Jak2 (Janus kinase 2)
- Arhgap5 (Rho GTPase activating protein 5)
- Rufy1 (RUN and FYVE domain containing 1)
- Trpv4 (transient receptor potential cation channel, subfamily V, member 4)
- Abl1 (ABL proto-oncogene 1, non-receptor tyrosine kinase)
- Crk (CRK proto-oncogene, adaptor protein)
- Shcbp1 (SHC binding and spindle associated 1)
- Slamf1 (signaling lymphocytic activation molecule family member 1)
- Dag1 (dystroglycan 1)

Genes annotated directly: enables, ISO (19):
- Nlk (nemo like kinase)
- Syp (synaptophysin)
- Dlc1 (DLC1 Rho GTPase activating protein)
- Blnk (B-cell linker)
- Fgfr1 (Fibroblast growth factor receptor 1)
- Ccdc88a (coiled-coil and HOOK domain protein 88A)
- Lck (LCK proto-oncogene, Src family tyrosine kinase)
- Lat2 (linker for activation of T cells family, member 2)
- Syk (spleen associated tyrosine kinase)
- Sh2b2 (SH2B adaptor protein 2)
- Lax1 (lymphocyte transmembrane adaptor 1)
- Siglecg (sialic acid binding Ig-like lectin G)
- Ephb6 (Eph receptor B6)
- Kit (KIT proto-oncogene receptor tyrosine kinase)
- Ptpn6 (protein tyrosine phosphatase, non-receptor type 6)
- Syngr3 (synaptogyrin 3)
- Inppl1 (inositol polyphosphate phosphatase-like 1)
- Src (SRC proto-oncogene, non-receptor tyrosine kinase)
- Ptk2 (protein tyrosine kinase 2)

Identifier: GO:0042169
Parent terms: is a protein domain specific binding
